# regulation of protein metabolic process

Organism: Schizosaccharomyces pombe
Source: Gene Ontology annotations
Aspect: biological process
Evidence codes: IEA electronic annotation

Any process that modulates the frequency, rate or extent of the chemical reactions and pathways involving a protein.

Genes annotated directly (1):
- ofd1 (2-oxoglutarate and Fe(2+) dioxygenase domain-containing protein 1): involved in, IEA

Further genes annotated to more specific terms (99):
abh1, bsd1, bun62, byr3, cbp7, cbp8, cdc2, cig1, cpc2, ctu2, dbl3, dcn1, dom34, dph1, dph2, dph4, dph5, dph6, dys1, eap1, efm2, efm4, elp1, elp2, elp3,
elp4, elp5, elp6, fub1, fzr2, fzr3, gcn1, gcn2, gcn3, glm2, guf1, hbs1, hpm1, hri1, hri2, itt1, jmj1, mei2, mfr1, mmd1, mpa1, mpd2, mrh5, mrpl1, mrpl23,
mtf2, mts4, ned8, not1, nst1, oga1, pdc2, ppa1, ppr10, ppr4, psk1, puf6, rpl1601, rpl1602, rpl1603, rpl501, rpl502, rpn2, rpn3, rrp2, rum1, set13, slp1, slr1, sls1,
SPOM_SPAC17C9.11C, SPOM_SPAC27E2.03C, SPOM_SPAC9E9.04, SPOM_SPACUNK4.13C, srw1, ssp2, ste13, sty1, sum2, sum3, tac1, tif222, tif223, tif224, tif225, tif51, tif512, tor2, ubp2, ubp6, ulp2, upf3, yih1, yml6

Identifier: GO:0051246
Synonyms: regulation of protein metabolism
Parent terms: is a regulation of macromolecule metabolic process; is a regulation of primary metabolic process
Regulates: regulates protein metabolic process
Child terms with annotated genes: regulation of translation (78); regulation of proteolysis (1); regulation of protein modification process (3); regulation of protein catabolic process (21); positive regulation of protein metabolic process (35); negative regulation of protein metabolic process (28)
